# Gdf11

Organism: Mus musculus
Source: miEAA, NPInter mature

microRNAs (5):
- mmu-miR-3473a
- mmu-miR-185-5p
- mmu-miR-128-3p
- mmu-miR-882
- mmu-miR-6539
